Organism: Homo sapiens
Source: Rat Genome Database disease ontology annotations
Evidence codes: EXP inferred from experiment; IAGP association of genotype and phenotype

Genes annotated directly (1):
- STIM1 (stromal interaction molecule 1): EXP from CTD; IAGP from ClinVar; IAGP from OMIM; 14 more

Disease: immunodeficiency 10
A T cell and NK cell immunodeficiency characterized by onset in childhood of recurrent infections due to defective T- and NK-cell function that has material basis in homozygous mutation in the STIM1 gene on chromosome 11p15.4.
Identifier: DOID:0111970
Synonyms: CID due to STIM1 deficiency; combined immunodeficiency due to STIM1 deficiency; IMD10; Immune Dysfunction with T-Cell Inactivation due to Calcium Entry Defect 2; STIM1 deficiency
Parent terms: is a autosomal recessive disease; is a T cell and NK cell immunodeficiency; is a severe combined immunodeficiency
